Organism: Sus scrofa
Source: Gene Ontology annotations
Aspect: biological process
Evidence codes: IEA electronic annotation

Genes annotated directly (1):
- LHCGR (luteinizing hormone/choriogonadotropin receptor): involved in, IEA

Further genes annotated to more specific terms (8):
EDN1, EDNRA, FSHR, NOTCH1, NPR2, NSMF, TGFBR3, WT1

GO term: response to gonadotropin
Any process that results in a change in state or activity of a cell or an organism (in terms of movement, secretion, enzyme production, gene expression, etc.) as a result of a gonadotropin stimulus.
Identifier: GO:0034698
Synonyms: response to gonadotropin stimulus
Parent terms: is a response to hormone
Child terms with annotated genes: response to follicle-stimulating hormone (5); response to luteinizing hormone (5); response to human chorionic gonadotropin (2); cellular response to gonadotropin stimulus (7)
